# Lamp5+ GABAergic Neuron 2 CL0000617

Organism: Homo sapiens
Source: Enrichr library Azimuth Cell Types 2021
Set type: marker genes of a cell type
Resource: https://azimuth.hubmapconsortium.org/

Genes (10):
FBXL7 HAPLN1 KIT LAMP5 NCAM2 NTNG1 NXPH2 PKP2 PTPRG TOX
